# bacterial infectious disease

Organism: Homo sapiens
Source: DISEASES (Jensen lab), experiments channel; confidence from 1 to 5

A disease by infectious agent that results in infection, has material basis in Bacteria.

Genes annotated directly: confidence 2, TIGA (4):
- CFHR3 (complement factor H related 3)
- CFH (complement factor H)
- CFHR4 (complement factor H related 4)
- CFHR1 (complement factor H related 1)

Further genes annotated to more specific terms (288):
ENTREP3, BTN3A2, H2BC9, HOXB4, INS-IGF2, CRYBA2, ADO, SOHLH1, FUT2, STYK1, RARB, TLCD3B, CYLD, UBE2U, PPP1R3B, HLA-C, AAK1, AMY1C, STUM, HOXB9, TCF19, CRACR2A, CENPO, IL12B, EFNA1,
KRTCAP2, FKBP2, FGF23, H4C6, ASCC2, CHRNA3, ZFHX3, ITGB6, PRM3, FTO, CALCOCO2, FGF21, SIGLEC6, MICB, CDH9, PLCB3, PBX3, OSGIN2, PRDX5, SCAMP3, TRIM46, SMC1B, CCHCR1, ASPHD1, MAMSTR,
MUC21, CDH18, NAGLU, NKD1, NSL1, RETREG3, MC4R, H4C8, DMRTA1, RPS6KA4, NOD2, ATP5MC1, TTLL6, RAB8B, LTBP3, ADGB, TIGAR, NEO1, TMEM59L, MVP, HCN3, ERI1, GLT6D1, EIF2S3B, LTA,
BBS9, DNAJC27, GPR137, PRM1, GIP, ELL, FUT1, NPAS3, KCTD13, ATF3, TSBP1, SHISA9, COLEC11, HOXB8, HOXB6, MLX, HSD17B14, PARD3B, TATDN3, SPHK2, KCNJ3, CYP27A1, RIBC2, EFNA3, GCNT1,
SLC35D1, CCND2, SLC35G2, NPEPPS, H4C7, PPP1R14B, HOXB3, MAGOHB, SYN2, FEV, TH, BTNL2, PSORS1C1, RPL18, IGF2BP2, LACC1, TNC, CCDC88B, ADCY3, FRMD8, PPARG, IL23R, IL18R1, HSD17B1, TNP2,
SPACA6, ARHGEF17, C1orf141, DPM3, KLRC1, ATP13A4, REX1BD, BTN2A2, HOXB2, TAOK2, ZNF175, CATSPERZ, ATG16L2, DDX39B, TCF7L2, CA11, THBS3, CA12, PRKAG3, FCHSD2, SMIM13, RIPK2, SCYL1, WNT6, ZNRD2,
RASIP1, PRM2, WNT10A, BAHCC1, ENOX1, BCAT2, SLC50A1, RPGRIP1L, HAS1, MVB12B, SYT14, BTN3A1, ALK, TRA2B, HLA-DRB1, NFKBIL1, INS, MED30, COASY, ITPKB, GBA1, HIRIP3, IL18RAP, TNFSF8, THADA,
KIAA0930, HLA-DQA1, PLEKHH3, GARIN4, FDFT1, DCDC2C, NTN5, ESRRA, H3C8, CRTC1, H2BC10, RAB32, TNKS, CDK5R2, STARD10, PSMA4, SNX20, SEZ6L2, MAP3K11, IL36R, DEFB135, STAT1, H3C7, FKBP8, SNF8,
EXT1, P2RY2, DBP, LCN9, RHCG, ARAP1, HOXB7, TMEM219, SIRAL2, STAT4, NRP2, PSORS1C2, FIMP1, PDE2A, TUBG1, POU5F1, BAD, CHRNB4, KCNK4, FOXL1, ALLC, BMPER, SIGLEC5, KCNT1, TNFSF15,
KCNK7, PAEP, FAM89B, SLC38A10, IL33R, C6orf15, UBA52, RMI2, ZFP36L2, HOXB5, ATP6V0A1, OBP2A, DOC2A, IGF2, PSMC3IP, HLA-DRA, HYKK, GFPT1, MTX1, UTP25, HLA-B, DEFB136, AKAP6, PRMT8, IZUMO1,
MUC22, HLA-DRB5, CRLF1, UBE2Z, NEDD9, EGR2, LITAF, TUBG2, SIGLEC14, CTSB, KLHL26, MTMR3, KPNB1, TRMT112, EHBP1L1, APH1B, MCCD1, NFU1, INO80E, UPK3A, OPA1, RBMS1, CCDC122, ATP6V1G2, BATF3,
MUC1, ROR1, PRUNE2, CHRNA5, KXD1, CLIP4, CDIPT, CLK2, ASCL2, STAG1, HOXB1, TEX48, P2RY6

Identifier: DOID:104
Synonyms: bacterial infection; bacterial infections
Parent terms: is a Bacterial Infections and Mycoses
Child terms with annotated genes: bacterial sepsis (2); primary bacterial infectious disease (77); dental caries (136); periodontitis (69); Central Nervous System Bacterial Infections (2); Gram-Positive Bacterial Infections (77); Sexually Transmitted Diseases (18)
